Organism: Homo sapiens
Source: Harmonizome dataset DISEASES Text-mining Gene-Disease Association Evidence Scores
Set type: disease
Association: gene-disease associations from automated text-mining of biomedical literature
Measurement: association by text-mining

Genes (7):
MYCL, SRY, ERBB2, CCND1, AR, TP53, TGFB1

Gene set: non-proliferative fibrocystic change of the breast
